Organism: Dictyostelium discoideum
Source: Gene Ontology annotations
Aspect: molecular function
Evidence codes: IBA biological aspect of ancestor; IEA electronic annotation

Genes annotated directly (3):
- snrp70 (U1 small nuclear ribonucleoprotein 70 kDa protein): enables, IEA; IBA
- snrpB2 (U2 small nuclear ribonucleoprotein B): enables, IBA
- snrpC (C2H2-type zinc finger-containing protein): enables, IEA

GO term: U1 snRNA binding
Binding to a U1 small nuclear RNA (U1 snRNA).
Identifier: GO:0030619
Parent terms: is a snRNA binding
